GO term: 3-phosphoshikimate 1-carboxyvinyltransferase activity
Species: Arabidopsis thaliana
Database: Gene Ontology annotations
Description: Catalysis of the reaction: 3-phosphoshikimate + phosphoenolpyruvate = 5-O-(1-carboxyvinyl)-3-phosphoshikimate + phosphate.
Identifier: GO:0003866
Parent terms: is a transferase activity, transferring alkyl or aryl (other than methyl) groups
Aspect: molecular function
Evidence codes: IBA biological aspect of ancestor; IEA electronic annotation; IMP mutant phenotype; ISS sequence or structural similarity

Genes annotated directly (2):
- AT2G45300 (RNA 3'-terminal phosphate cyclase/enolpyruvate transferase, alpha/beta): enables, IMP PMID:3481024; IEA; ISS; IBA
- AT1G48860 (RNA 3'-terminal phosphate cyclase/enolpyruvate transferase, alpha/beta): enables, IEA; IBA
